microRNA set: Fatty acid degradation
Species: Homo sapiens
Database: miEAA, miRPathDB KEGG mature

microRNAs (7):
hsa-miR-6745, hsa-miR-26a-1-3p, hsa-miR-1298-5p, hsa-miR-363-5p, hsa-miR-6748-5p, hsa-miR-4690-5p, hsa-miR-124-3p
